Organism: Danio rerio
Source: Gene Ontology annotations
Aspect: molecular function
Evidence codes: IBA biological aspect of ancestor; IEA electronic annotation

Genes annotated directly (3):
- myom1a (myomesin 1a (skelemin)): enables, IBA
- myom1b (myomesin 1b): enables, IBA
- parp6b (poly (ADP-ribose) polymerase family, member 6b): enables, IBA

Genes annotated directly: enables, IEA (10):
- dlg3 (discs large MAGUK scaffold protein 3)
- jakmip3
- dlg4b (discs large MAGUK scaffold protein 4b)
- dlg2 (discs large MAGUK scaffold protein 2)
- cdkn2d
- dlg1a (discs large MAGUK scaffold protein 1a)
- jakmip2
- dlg1b (discs large MAGUK scaffold protein 1b)
- dlg4a (discs large MAGUK scaffold protein 4a)
- jakmip1

Further genes annotated to more specific terms (110):
- alkal1 (ALK and LTK ligand 1)
- alkal2a (ALK and LTK ligand 2a)
- alkal2b (ALK and LTK ligand 2b)
- artna
- artnb (artemin b)
- atg101 (autophagy related 101)
- axin1 (axin 1)
- axin2 (axin 2 (conductin, axil))
- bcl10 (BCL10 immune signaling adaptor)
- bora
- cacul1 (CDK2 associated cullin domain 1)
- camk2n1a
- camk2n1b
- cav1 (caveolin 1)
- cavin2a (caveolae associated protein 2a)
- cavin2b (caveolae associated protein 2b)
- cblc (Cbl proto-oncogene C)
- ccny (cyclin Y)
- ccnyl1 (cyclin Y like 1)
- cdk5r1b
- cpne3 (copine 3)
- dok7a (docking protein 7a)
- dok7b (docking protein 7b)
- dusp22a (dual specificity phosphatase 22a)
- dusp22b (dual specificity phosphatase 22b)
- erbin (erbb2 interacting protein)
- fbxo7 (F-box protein 7)
- firrm (fignl1 interacting regulator of recombination and mitosis)
- frs2a (fibroblast growth factor receptor substrate 2a)
- frs2b (fibroblast growth factor receptor substrate 2b)
- frs3 (fibroblast growth factor receptor substrate 3)
- gdnfa (glial cell derived neurotrophic factor a)
- gdnfb (glial cell derived neurotrophic factor b)
- gprc5ba (G protein-coupled receptor, class C, group 5, member Ba)
- inka1a (inka box actin regulator 1a)
- inka1b (inka box actin regulator 1b)
- inka2 (inka box actin regulator 2)
- irs1 (insulin receptor substrate 1)
- irs2b (insulin receptor substrate 2b)
- irs4a (insulin receptor substrate 4a)
- irs4b (insulin receptor substrate 4b)
- itgb1a (integrin subunit beta 1a)
- itgb2 (integrin subunit beta 2)
- lrrc7 (leucine rich repeat containing 7)
- map3k7
- mapk8ip1a
- mapk8ip1b
- mapk8ip2
- nbeaa (neurobeachin a)
- nck1a (NCK adaptor protein 1a)
- nck1b (NCK adaptor protein 1b)
- nell2a (neural EGFL like 2a)
- nell2b (neural EGFL like 2b)
- nrtn (neurturin)
- pdcd10a (programmed cell death 10a)
- pdcd10b (programmed cell death 10b)
- ppp1r12a (protein phosphatase 1, regulatory subunit 12A)
- ppp1r12b (protein phosphatase 1, regulatory subunit 12B)
- ppp1r12c (protein phosphatase 1, regulatory subunit 12C)
- prkag2a
- prkag2b
- prkag3b
- prkar1aa
- prkar2aa
- prkar2b
- prkrip1 (PRKR interacting protein 1)
- ptpn1 (protein tyrosine phosphatase non-receptor type 1)
- ptpn2a (protein tyrosine phosphatase non-receptor type 2a)
- ptpn5 (protein tyrosine phosphatase non-receptor type 5)
- rack1
- rb1cc1 (RB1-inducible coiled-coil 1)
- rhoab (ras homolog gene family, member Ab)
- rhoac (ras homolog gene family, member Ac)
- rhobtb1 (Rho related BTB domain containing 1)
- rhobtb2b (Rho related BTB domain containing 2b)
- rhobtb4 (Rho related BTB domain containing 4)
- rhocb (ras homolog family member Cb)
- rhoga (ras homolog family member Ga)
- rhoh (ras homolog family member H)
- rhoj (ras homolog family member J)
- rhoub (ras homolog family member Ub)
- sack1a (scaffolding CK1 anchoring protein A)
- sack1c (scaffolding CK1 anchoring protein C)
- sack1d (scaffolding CK1 anchoring protein D)
- sack1e (scaffolding CK1 anchoring protein E)
- sack1fa (scaffolding CK1 anchoring protein Fa)
- sack1fb (scaffolding CK1 anchoring protein Fb)
- sack1ga (scaffolding CK1 anchoring protein Ga)
- sack1gb (scaffolding CK1 anchoring protein Gb)
- sack1ha (scaffolding CK1 anchoring protein Ha)
- sack1hb (scaffolding CK1 anchoring protein Hb)
- scrib (scribble planar cell polarity protein)
- sh2b2 (SH2B adaptor protein 2)
- sh2b3 (SH2B adaptor protein 3)
- shc1 (SHC (Src homology 2 domain containing) transforming protein 1)
- shc2 (SHC (Src homology 2 domain containing) transforming protein 2)
- si:ch211-133l11.10 (si:ch211-133l11.10)
- si:ch73-335l21.1 (si:ch73-335l21.1)
- si:dkey-17m8.1 (si:dkey-17m8.1)
- si:dkeyp-92c9.2 (si:dkeyp-92c9.2)
- smo (smoothened, frizzled class receptor)
- spred2a (sprouty related EVH1 domain containing 2a)
- spred2b (sprouty related EVH1 domain containing 2b)
- spred3 (sprouty related EVH1 domain containing 3)
- tradd (tnfrsf1a-associated via death domain)
- trib1 (tribbles pseudokinase 1)
- ywhag1 (3-monooxygenase/tryptophan 5-monooxygenase activation protein, gamma polypeptide 1)
- ywhag2 (3-monooxygenase/tryptophan 5-monooxygenase activation protein, gamma polypeptide 2)
- zgc:152986 (zgc:152986)
- zmp:0000001167 (zmp:0000001167)

GO term: kinase binding
Binding to a kinase, any enzyme that catalyzes the transfer of a phosphate group.
Identifier: GO:0019900
Parent terms: is a enzyme binding
Child terms with annotated genes: protein kinase binding (114)
